MFHAS1
Homo sapiens, miEAA, miRTarBase mature

microRNAs (14):
- hsa-miR-4659b-3p
- hsa-miR-125b-5p
- hsa-miR-26b-5p
- hsa-miR-6875-3p
- hsa-miR-877-3p
- hsa-miR-32-5p
- hsa-miR-1297
- hsa-miR-196b-5p
- hsa-miR-26a-5p
- hsa-miR-627-3p
- hsa-miR-676-5p
- hsa-miR-4659a-3p
- hsa-miR-4465
- hsa-miR-17-5p
